Organism: Homo sapiens
Source: Probes & Drugs

Targets (4):
- RHO1: inhibitor
- GSC2 (goosecoid homeobox 2): inhibitor
- GSC (goosecoid homeobox): inhibitor; drug target
- AFUA_6G12400: inhibitor; drug target

Compound: IBREXAFUNGERP
